GO term: otolith development
Species: Gallus gallus
Database: Gene Ontology annotations
Description: The process whose specific outcome is the progression of the otolith over time, from its formation to the mature structure.
Identifier: GO:0048840
Parent terms: is a animal gross anatomical part developmental process; part of inner ear development
Child terms with annotated genes: otolith morphogenesis (5); otolith mineralization (4)
Aspect: biological process
Evidence codes: IEA electronic annotation

Genes annotated directly: involved in, IEA (5):
- AP3D1 (adaptor related protein complex 3 delta 1 subunit)
- BLOC1S5 (biogenesis of lysosomal organelles complex 1 subunit 5)
- BLOC1S6 (biogenesis of lysosomal organelles complex 1 subunit 6)
- OTOP1 (otopetrin 1)
- SLC30A4 (solute carrier family 30 member 4)

Further genes annotated to more specific terms (7):
A0A8V0X186 ATG4B LRIG1 LRIG2 LRIG3 OC90 TTC39C
